Disease: Nasal Obstruction
Species: Rattus norvegicus
Database: Rat Genome Database disease ontology annotations
Description: Any hindrance to the passage of air into and out of the nose. The obstruction may be unilateral or bilateral, and may involve any part of the NASAL CAVITY.
Identifier: DOID:9000503
Synonyms: Bilateral Nasal Obstruction; Nasal Airway Obstruction; Nasal Blockage; Nasal Blockages; Nasal Obstructions; Unilateral Nasal Obstruction
Parent terms: is a nose disease; is a Airway Obstruction
Evidence codes: ISO sequence orthology

Genes annotated directly (1):
- Npy (neuropeptide Y): ISO from CTD PMID:9288221
